Organism: Mus musculus
Source: miEAA, miRTarBase mature

microRNAs (20):
- mmu-miR-30e-5p
- mmu-miR-203-3p
- mmu-miR-3098-3p
- mmu-miR-590-3p
- mmu-miR-149-5p
- mmu-miR-5120
- mmu-miR-122-5p
- mmu-miR-186-5p
- mmu-miR-3473b
- mmu-miR-3083-5p
- mmu-miR-3064-5p
- mmu-miR-129-5p
- mmu-miR-1896
- mmu-miR-683
- mmu-miR-129-1-3p
- mmu-miR-1892
- mmu-miR-335-3p
- mmu-miR-378a-3p
- mmu-miR-129-2-3p
- mmu-miR-3085-3p

microRNA set: Cpox
